Gene set: organism electrophilic stress hypersensitive WBPhenotype:0001634
Species: Caenorhabditis elegans
Database: WormEnrichr library RNAi Phenotypes WormBase 2018
Set type: genes associated with a phenotype

Genes (17):
cnc-9 F56A4.3 gst-1 gst-10 gst-12 gst-13 gst-14 gst-15 gst-18 gst-24 gst-3 gst-38 gst-41 gst-5 gst-6 gst-7 gst-8
